Relations of Homo sapiens HOXA6 in curated interaction databases, through Pathway Commons

HOXA6 interacts with ATF2 (BIND) [PMID 15546613]; CXCL10 (IntAct) [PMID 33179750]; E2F1 (BIND) [PMID 11799067]; E2F4 (BIND) [PMID 11799067, 15525513, 15782160]; FLI1 (BIND) [PMID 15735734]; GCM1 (BIND) [PMID 15864327]; IFNA7 (IntAct) [PMID 33179750]; IFNL1 (IntAct) [PMID 33179750]; IL15 (IntAct) [PMID 33179750]; IL23A (IntAct) [PMID 33179750]; JUN (BIND) [PMID 15546613]; KMT2A (BIND) [PMID 15960974]; POLR2A (BIND) [PMID 15899964]; PPBP (IntAct) [PMID 33179750]; RBL2 (BIND) [PMID 15525513]; RNH1 (BioGRID) [PMID 33961781]; SIM2 (BIND) [PMID 11782478]; SUZ12 (BIND) [PMID 15225548]; TAF1 (BIND) [PMID 15899964]; XCL2 (IntAct) [PMID 33179750].